Organism: Homo sapiens
Source: Enrichr library TRANSFAC and JASPAR PWMs
Set type: genes with a predicted binding motif of a transcription factor near the promoter
Resource: http://jaspar.genereg.net/html/DOWNLOAD/

Genes (162):
ABCA12, ABT1, ACTN1, ADAMDEC1, ADGRB2, ADORA1, ANAPC5, ANTXR1, ANXA3, AOC3, AP1S3, ATF7, B4GALT6, BEND6, BLCAP, BLID, BLZF1, BOC, C6orf58, CACNG3, CARD16, CARD17P, CASP1, CD5L, CD72,
CDY1, CDY1B, CEP250, CFAP47, CFAP70, CLDN11, CLIC5, CNNM1, CNOT12, CNR2, COL19A1, COL7A1, COMMD7, COQ4, CSF2, CTH, CTXN2, CYFIP2, DBNL, DDX28, DHCR24, DNAI2, DST, DTNA, DUT,
DYNLRB2, EBNA1BP2, ECSCR, EDEM1, EMCN, ERGIC3, EXOC1, EXT2, FBXO3, FCRL3, FETUB, FFAR4, FOXI1, FPGS, FXYD3, GABRA1, GALK2, GALNT9, GCNT2, GEMIN4, GFOD1, GPM6A, GRIP1, HBQ1, IFNB1,
IL19, IL9, IQGAP2, IQSEC1, IRGQ, JAK1, KCNH1, KCTD1, KLF7, KLF8, KLHL9, LDB2, LEFTY2, LGALS14, LOC649330, LRRC23, LRRC4C, MAP3K1, MCFD2, MTF1, MTFR1, MTRF1L, NAT1, NETO1, NOCT,
NOS2, OR2F1, OR52A4P, PCSK2, PGGT1B, PHACTR1, PHOSPHO2, PHOSPHO2-KLHL23, PLA2G12B, PLEKHG1, PLEKHG7, PPP2R5E, PRKX, PTCHD3, PTPN2, PTPRO, RASSF8, RFX5, RRAS2, RRN3, S1PR1, SCD5, SECISBP2L, SERINC2, SGCG,
SH3TC1, SLC17A8, SLC1A5, SLC22A6, SLC24A5, SLC25A30, SLC35G5, SLC6A15, SLFN14, SMNDC1, SMURF2, SPTLC1, SULT1C4, SYNE2, TANK, TBX15, TENT5A, TINAG, TMEM42, TMEM95, TNIK, TNXB, TSC22D3, TSNAX, TSPOAP1,
TTC19, WDFY3, YTHDC2, ZMIZ2, ZNF16, ZNF169, ZNF197, ZNF260, ZNF285, ZNF337, ZNF669, ZNF781

Gene set: POU3F1 (human)
